# EMZELTRECTINIB

Organism: Homo sapiens
Source: DGIdb

Targets (4):
- JAK2 (Janus kinase 2): inhibitor; GuideToPharmacology
- NTRK1 (neurotrophic receptor tyrosine kinase 1): inhibitor; GuideToPharmacology
- NTRK2 (neurotrophic receptor tyrosine kinase 2): inhibitor; GuideToPharmacology
- NTRK3 (neurotrophic receptor tyrosine kinase 3): inhibitor; GuideToPharmacology
